Signature: neuroblastoma
Species: Homo sapiens
Database: PTMsigDB
Category: disease-associated sites curated by PhosphoSitePlus

Proteins with sites that go up (50):
- ADAM9 (ADAM metallopeptidase domain 9): Y736 up; PMID 24349301
- AKT1 (AKT serine/threonine kinase 1): S473 up; T308 up; PMID 17234785
- ANKRD26 (ankyrin repeat domain 26): Y296 up; PMID 24349301
- ANTXR1 (ANTXR cell adhesion molecule 1): Y425 up; PMID 24349301
- APP (amyloid beta precursor protein): Y757 up; PMID 24349301
- CCDC88A (coiled-coil and HOOK domain protein 88A): Y1799 up; PMID 24349301
- CD46 (CD46 molecule): Y387 up; PMID 24349301
- CDK1 (cyclin dependent kinase 1): T14 up; Y15 up; PMID 24349301
- CDK2 (cyclin dependent kinase 2): Y15 up; PMID 24349301
- CDK5 (cyclin dependent kinase 5): Y15 up; PMID 24349301
- CNNM3 (cyclin and CBS domain divalent metal cation transport mediator 3): Y301 up; PMID 24349301
- CTNND1 (catenin delta 1): Y96 up; PMID 24349301
- DDR2 (discoidin domain receptor tyrosine kinase 2): Y736 up; Y740 up; PMID 24349301
- DPYSL3 (dihydropyrimidinase like 3): T509 up; T514 up; S518 up; PMID 30154149
- EIF3C (eukaryotic translation initiation factor 3 subunit C): Y881 up; PMID 24349301
- EPHA2 (EPH receptor A2): Y772 up; PMID 24349301
- ESYT1 (extended synaptotagmin 1): Y822 up; PMID 24349301
- F2R (coagulation factor II thrombin receptor): Y420 up; PMID 24349301
- FGFR2 (fibroblast growth factor receptor 2): Y656 up; PMID 24349301
- GSK3B (glycogen synthase kinase 3 beta): Y216 up; S9 up; PMID 24349301, 30154149
- H2BC11 (H2B clustered histone 11): Y42 up; PMID 24349301
- HNRNPM (heterogeneous nuclear ribonucleoprotein M): Y64 up; PMID 24349301
- IGF1R (insulin like growth factor 1 receptor): Y1161 up; Y1165 up; PMID 24349301
- INSR (insulin receptor): Y1185 up; Y1189 up; PMID 24349301
- JAK2 (Janus kinase 2): Y570 up; PMID 24349301
- JUP (junction plakoglobin): Y480 up; PMID 24349301
- LYN (LYN proto-oncogene, Src family tyrosine kinase): Y397 up; PMID 24349301
- MAP4K5 (mitogen-activated protein kinase kinase kinase kinase 5): Y31 up; PMID 24349301
- MAPK12 (mitogen-activated protein kinase 12): Y185 up; PMID 24349301
- MPZL1 (myelin protein zero like 1): Y263 up; PMID 24349301
- MYH10 (myosin heavy chain 10): Y1415 up; PMID 24349301
- PCDH1 (protocadherin 1): Y897 up; PMID 24349301
- PLD3 (phospholipase D family member 3): Y7 up; PMID 24349301
- PPP1CB (protein phosphatase 1 catalytic subunit beta): Y306 up; PMID 24349301
- PRKCD (protein kinase C delta): Y313 up; PMID 24349301
- RAB8A (RAB8A, member RAS oncogene family): Y5 up; PMID 24349301
- RBMX (RNA binding motif protein X-linked): Y255 up; PMID 24349301
- ROCK2 (Rho associated coiled-coil containing protein kinase 2): T396 up; PMID 28739902
- RPL35A (ribosomal protein L35a): Y34 up; PMID 24349301
- SCARF2 (scavenger receptor class F member 2): Y628 up; PMID 24349301
- SDC2 (syndecan 2): Y191 up; PMID 24349301
- SH2D3C (SH2 domain containing 3C): Y316 up; PMID 24349301
- SHC3 (SHC adaptor protein 3): Y406 up; PMID 24349301
- SRCIN1 (SRC kinase signaling inhibitor 1): Y268 up; PMID 24349301
- TLN2 (talin 2): Y72 up; PMID 24349301
- TMIGD2 (transmembrane and immunoglobulin domain containing 2): Y188 up; PMID 24349301; Y222 up; PMID 24349301
- TNS2 (tensin 2): Y483 up; PMID 24349301
- TXNRD1 (thioredoxin reductase 1): Y281 up; PMID 24349301
- UNK (unk zinc finger): Y232 up; PMID 24349301
- VIM (vimentin): Y61 up; PMID 24349301
